positive regulation of glycogen biosynthetic process
Homo sapiens, Harmonizome dataset GO Biological Process Annotations 2023

Any process that activates or increases the frequency, rate or extent of the chemical reactions and pathways resulting in the formation of glycogen. (Gene Ontology, GO_0045725)

Link: http://amigo.geneontology.org/amigo/term/GO_0045725
Set type: biological process
Association: gene-biological process associations from curated gene annotations
Measurement: association by literature curation

Genes (14):
INSR, PPP1R3E, SORBS1, GCK, DYRK2, AKT2, INS, IRS1, IGF1, PTH, IRS2, AKT1, IGF2, EPM2AIP1
